Organism: Caenorhabditis elegans
Source: TFLink, small- and large-scale evidence

Targets (623):
spn-4, ech-4, dot-1.1, wip-1, sdz-35, egl-30, rme-2, madf-6, gck-2, ile-2, ire-1, ceh-92, xbx-4, mex-3, syp-3, tag-294, mesp-1, acsd-1, lin-23, wee-1.3, pig-1, dnj-12, xnd-1, cpsf-1, mei-2,
lin-46, syp-6, gst-7, serp-1.1, cyb-3, mbf-1, cJTB-like, hsp-110, mboa-6, egg-4, npp-3, simr-1, cki-2, pif-1, unc-85, nhr-47, lin-35, mans-1, nspf-1, fars-2, clec-126, srh-100, nono-1, pek-1, mcm-4,
spd-5, cdc-37, unc-23, feh-1, nmat-2, cts-1, sas-7, snt-5, cyb-1, nspc-17, pck-2, fipp-1, alg-5, pygl-1, hat-1, msh-5, skpt-1, nlp-25, cct-3, acs-13, clec-57, prdh-1, fipr-29, oef-1, ins-39,
mrg-1, gei-1, mop-25.3, snpc-3.1, fbxa-77, pqn-41, egrh-2, nol-10, ser-4, agl-1, lbp-9, cdh-1, jtr-1, srv-15, abcf-1, bub-1, hyls-1, sec-61.B, eri-12, klp-18, popl-4, spcs-2, nasp-1, nstp-10, hrde-4,
ego-2, gln-6, best-20, nep-17, uda-1, cdd-2, hcp-1, hil-4, fbxc-50, ral-1, best-8, prmt-9, rpoa-2, srx-12, algn-7, csr-1, idh-1, imp-1, exo-3, wht-2, bckd-1A, fdgt-1, dlc-1, rsa-1, fbxa-76,
bed-1, irk-3, sucl-2, cbd-1, pola-1, klp-16, syp-4, nhr-193, tmed-10, icd-2, mak-1, zip-1, clec-87, spsb-2, ztf-27, fbxa-99, ubql-1, mihp-1, col-52, smc-5, spt-4, uaf-1, hpo-32, ivph-3, hsp-1,
cyn-7, mob-2, ndk-1, zhp-2, maph-1.2, pas-5, cpg-2, gcy-11, nos-2, acr-18, cnt-1, dcs-1, glb-31, ttr-24, ima-2, dmd-3, swsn-4, klp-15, zwl-1, puf-3, clec-169, Y54G9A.7, crh-1, fbxa-90, phf-31,
glh-2, aka-1, fbxb-112, dnj-28, ttm-5, irld-66, efl-1, rib-2, morc-1, chp-1, nstp-6, ndx-4, sna-2, dvc-1, smgl-2, srh-170, gskl-2, bmk-1, act-1, itsn-1, cec-7, str-92, prx-1, glh-4, nex-1,
cpt-2, glb-33, mppa-1, nhr-141, tyra-2, str-148, scp-1, mzt-1, srh-87, gcn-1, sri-60, hsd-2, ketn-1, sre-44, eif-3.C, wwp-1, memi-1, irld-57, chaf-2, uaf-2, cpi-1, lem-3, cox-6B, srh-8, gld-2,
mcm-3, dpy-1, ift-43, npp-9, atg9, sdc-2, pqn-82, hsp-16.41, ubc-9, spo-11, rpb-6, ubr-5, sec-61.G, vha-19, aly-2, lin-36, srw-10, lido-7, frm-1, ceh-39, rab-5, qars-1, his-48, enu-3.5, ntl-2.1,
str-93, col-38, kbp-4, imb-3, hip-1, smi-1, bath-36, plx-1, fbxc-23, sygl-1, plrg-1, epc-1, lr, smc-4, mrpl-37, anmt-1, csc-1, crld-1, afmd-2, bre-4, twk-45, gstk-1, ptp-1, daf-10, nep-18,
cpz-1, dnj-13, tbc-14, far-4, zfp-1, tag-342, fahd-1, act-3, snx-13, supr-1, nol-6, pdi-2, ugt-53, enu-3.2, lin-61, rmh-2, orc-5, mac-1, dyf-3, trm-2A, ulp-5, tctn-1, dhc-1, mksr-2, nduf-2.2,
daf-41, wht-7, usp-48, ubc-6, his-1, attf-6, pqn-21, nhr-80, lep-2, act-2, hst-6, xpo-1, unc-103, nhr-96, srt-61, cmd-1, mog-4, thoc-3, dut-1, cpn-1, tsen-34, hcp-4, rga-3, vha-7, aldo-2,
vps-51, ubc-19, vamp-8, cyp-31A3, gpa-1, tim-1, knl-1, pdi-3, clec-125, spd-2, trul-1, clec-104, mec-6, larp-1, efl-2, daz-1, his-2, egg-3, ace-4, kin-29, mrpl-15, mel-28, taf-6.1, unc-31, sgt-1,
cct-5, spat-2, srsx-7, wago-4, gln-3, hyl-1, cox-5B, rpa-2, rgr-1, toc-1, arid-1, dnj-15, nop-1, inos-1, czw-1, puf-7, pgk-1, snf-7, bir-1, cct-8, lig-1, cin-4, polk-1, prde-1, bag-1,
sft-1, inx-22, mak-2, rpl-5, lin-5, kvs-4, pdi-6, blos-1, trpp-5, aat-9, nhr-277, eel-1, lin-9, ptr-22, pdhb-1, gpr-2, coh-3, tofu-6, lin-13, lgc-9, ddp-1, snr-4, imb-1, smn-1, hsp-60,
rsa-2, par-4, hsb-1, elks-1, duo-1, set-11, vha-13, trp-2, madf-11, uvs-1, rbm-3.1, pid-3, gln-5, irld-50, atg-3, hcp-3, mes-2, sgo-1, gpr-1, ptc-1, crt-1, scc-3, ehbp-1, pfs-2, mtx-1,
srh-128, spe-39, jun-1, klp-7, dolk-1, prom-1, sup-9, fbxa-111, aqp-12, hsp-3, trap-2, best-18, prdx-2, acd-5, tir-1, bmy-1, dnj-11, swt-4, nape-2, his-3, sms-5, cyc-2.1, ugt-40, pcbd-1, test-1,
egg-5, rpl-7A, ubq-1, btbd-10, acdh-13, mcm-6, rpn-3, taf-10, col-63, cyb-2.1, bub-3, best-13, ltd-1, mel-32, sri-61, hsp-16.2, dohh-1, ears-2, gtsf-1, trap-3, rec-8, ipla-1, ttc-7, ncs-6, npp-22,
dys-1, cey-2, clec-91, eak-3, nfi-1, ddx-35, aptf-2, rnh-2, mex-6, lin-38, cnk-1, bca-2, lin-7, hpo-9, gex-3, rab-18, glp-1, plk-1, egg-1, elo-8, ubc-3, hsp-70, nex-2, zipt-15, pars-2,
hpa-1, gbas-1, sdhd-1, lec-12, sma-4, srz-5, rrf-2, hmg-6, mex-5, tent-5, cgh-1, set-21, ant-1.1, rpl-35, frpr-14, pik-1, cpg-1, tbc-9, mca-3, tba-7, ttr-25, nhl-3, hsp-6, rsd-2, xrep-4,
chat-1, tasp-1, fli-1, isw-1, set-9, cnc-7, ran-1, rpb-12, cls-2, tbb-1, pqn-42, baf-1, atg-10, cye-1, eif-2Bgamma, mcm-2, sec-31, immp-2, syf-2, ugt-12, uba-1, sms-3, npp-20, ins-33, tofu-7,
pch-2, rep-1, snpc-3.4, pccb-1, cec-5, nasp-2, maph-1.3, gpd-4, rod-1, gcy-35, ima-1, par-2, mtq-2, ubh-2, lst-1, lin-15B, smr-1, fil-1, mex-1, ostb-1, cct-7, lin-17, spe-17, srj-26, let-99,
suds-3, grsp-1, soem-1, rmd-1, clec-123, ttll-4, egas-1, set-5, srw-83, par-5, abcf-2, npp-6, mlc-5, kin-20, clec-172, par-3, ari-1.4, fre-1, cyb-2.2, rga-8, srx-28, cisd-3.2, icp-1, cpar-1, hxk-3,
dnj-19, srj-49, srz-97, cogc-2, pstk-1, rpn-2, gpd-1, jip-1, cdt-1, enu-3.3, denn-4, skih-2, atg-9, mdt-26, lmtr-5, perm-1, gba-2, usp-39, top-2, hsp-90, rnr-1, zen-4, sti-1

Transcription factor: mtl-2 (Metallothionein-2)
